CLOCK-BMAL transcription complex
Danio rerio, Gene Ontology annotations

Transcription factor complex which interacts with E-box regulatory elements in target genes, including Period (Per1, Per2, Per3) and Cryptochrome (Cry1, Cry2), to activate their transcription during the daytime. The CRY-PER complexes inhibit CLOCK-BMAL1-driven transcription in a negative feedback loop to generate circadian rhythms.

Identifier: GO:1990513
Synonyms: CLOCK/BMAL complex
Parent terms: is a RNA polymerase II transcription regulator complex
Aspect: cellular component
Evidence codes: IBA biological aspect of ancestor; IDA direct assay

Genes annotated directly (2):
- bmal1b (basic helix-loop-helix ARNT like 1b): part of, IDA PMID:29447387
- clocka (clock circadian regulator a): part of, IDA PMID:29447387; IBA
